Signature: Breast_Blick10_57genes_CD24_BasalB
Species: Homo sapiens
Database: GeneSigDB
Description: Table 3 Spearman r and associated p values for genes whose expression profiles across Basal B cell lines correlate and anti-correlate with CD24  as well as the slope as determined by a Deming Regression Model. Limited to those with associated p values?<?0.01 and slopes with a magnitude?>?0.5.
Tissue: Breast
Study organism: Human
Platform: affy_U133Plus2
Source paper: PMID 20521089, Table31

Genes (57):
- AKR1C2 (aldo-keto reductase family 1 member C2)
- ALDH1A3 (aldehyde dehydrogenase 1 family member A3)
- AP1S2 (adaptor related protein complex 1 subunit sigma 2)
- CCNA1 (cyclin A1)
- CHST15 (carbohydrate sulfotransferase 15)
- CLIC3 (CLIC family member 3)
- CXADR (CXADR cell adhesion molecule)
- DDR1 (discoidin domain receptor tyrosine kinase 1)
- DSC3 (desmocollin 3)
- DSG2 (desmoglein 2)
- EFNB2 (ephrin B2)
- EMP3 (epithelial membrane protein 3 (MAM blood group))
- EPAS1 (endothelial PAS domain protein 1)
- F11R (F11 receptor)
- FGFBP1 (fibroblast growth factor binding protein 1)
- FYN (FYN proto-oncogene, Src family tyrosine kinase)
- GNG11 (G protein subunit gamma 11)
- GPATCH4 (G-patch domain containing 4 (gene/pseudogene))
- IL1A (interleukin 1 alpha)
- ITGB4 (integrin subunit beta 4)
- JUP (junction plakoglobin)
- KAT2B (lysine acetyltransferase 2B)
- KCNK1 (potassium two pore domain channel subfamily K member 1)
- KHDRBS3 (KH RNA binding domain containing, signal transduction associated 3)
- KRT15 (keratin 15)
- KRT16 (keratin 16)
- KRT17 (keratin 17)
- KRT5 (keratin 5)
- LAD1 (ladinin 1)
- LAMC2 (laminin subunit gamma 2)
- LITAF (lipopolysaccharide induced TNF factor)
- LSR (lipolysis stimulated lipoprotein receptor)
- MAFB (MAF bZIP transcription factor B)
- MAGEA1 (MAGE family member A1)
- MAGEA12 (MAGE family member A12)
- MAGEA5P (MAGE family member A5, pseudogene)
- MAGEA6 (MAGE family member A6)
- MAP7 (microtubule associated protein 7)
- MPZL2 (myelin protein zero like 2)
- NET1 (neuroepithelial cell transforming 1)
- NRIP1 (nuclear receptor interacting protein 1)
- PKP1 (plakophilin 1)
- PMP22 (peripheral myelin protein 22)
- PRR16 (proline rich 16)
- PTGES (prostaglandin E synthase)
- PYCARD (PYD and CARD domain containing)
- RAB25 (RAB25, member RAS oncogene family)
- RHOD (ras homolog family member D)
- S100A14 (S100 calcium binding protein A14)
- SCNN1A (sodium channel epithelial 1 subunit alpha)
- SH3YL1 (SH3 and SYLF domain containing 1)
- SLPI (secretory leukocyte peptidase inhibitor)
- SPINT1 (serine peptidase inhibitor, Kunitz type 1)
- TGFA (transforming growth factor alpha)
- TRIM29 (tripartite motif containing 29)
- VIM (vimentin)
- ZBED2 (zinc finger BED-type containing 2)
